OMIM Gene-Disease Associations
Organism: Homo sapiens
Source: Harmonizome
Disease- or phenotype-causing gene mutations for heritable human diseases or phenotypes curated from biomedical publications

## deafness, autosomal recessive 25
Genes: GRXCR1

## {asthma-related traits, susceptibility to, 7}
Genes: CHI3L1

## peroxisomal acyl-coa oxidase deficiency
A peroxisomal disease that is characterized by hypotonia and seizures in the neonatal period and neurological regression in early infancy. (Human Disease Ontology, DOID_0050797)
Genes: ACOX1

## {spondyloarthropathy, susceptibility to, 1}
Genes: HLA-B

## parkinson disease 15, autosomal recessive
Genes: FBXO7

## spastic paraplegia 4, autosomal dominant
Genes: SPAST

## [bone mineral density qtl 10]
Genes: BMND10

## immunodeficiency 8
Genes: CORO1A

## heterotaxy, visceral, 6, autosomal recessive
Genes: CFAP53

## thalassemias, alpha-
Genes: HBA1

## leukodystrophy, hypomyelinating, 8, with or without oligodontia and/or hypogonadotropic hypogonadism
Genes: POLR3B

## sideroblastic anemia with b-cell immunodeficiency, periodic fevers, and developmental delay
Genes: TRNT1

## ?congenital disorder of glycosylation, type ir
Genes: DDOST

## pancreatic cancer, somatic
Genes: ACVR1B, SMAD4

## severe combined immunodeficiency with microcephaly, growth retardation, and sensitivity to ionizing radiation
Genes: NHEJ1

## atrial fibrillation, familial, 8
Genes: ZFHX3

## glycogen storage disease vi
A glycogen storage disease characterized by enlargement of the liver, moderately low blood sugar, elevated levels of acetone and other ketone bodies in the blood and moderate growth retardation. (Human Disease Ontology, DOID_2754)
Genes: PYGL

## {autoimmune disease, susceptibility to, 1}
Genes: FOXD3

## deafness, autosomal recessive 96
Genes: DFNB96

## hyperchlorhidrosis, isolated
Genes: CA12

## epiphyseal dysplasia, multiple, with myopia and deafness
Genes: COL2A1

## diabetes mellitus, permanent neonatal, with neurologic features
Genes: KCNJ11

## colorectal cancer, hereditary nonpolyposis, type 5
Genes: MSH6

## retinitis pigmentosa, juvenile, autosomal recessive
Genes: SPATA7

## {?schizophrenia, susceptibility to}
Genes: NRG1

## {epilepsy, childhood absence, susceptibility to, 5}
Genes: GABRB3

## deafness, autosomal dominant 64
Genes: DIABLO

## cerebral creatine deficiency syndrome 1
Genes: SLC6A8

## {kuru, susceptibility to}
Genes: PRNP

## ?candidiasis, familial, 8
Genes: TRAF3IP2

